# Necrotizing enterocolitis

Organism: Homo sapiens
Source: Enrichr library Rare Diseases GeneRIF Gene Lists
Set type: genes associated with a disease
Resource: https://www.ncbi.nlm.nih.gov/gene/about-generif

Genes (87):
ALPI, ATG16L1, BDNF, BNIP3, C5AR1, CALB2, CCL5, CD14, CLMP, CPS1, CRP, CXCL10, CXCL8, CYBA, DEFB103B, DEFB4A, DMBT1, EGF, EGFR, ERBB4, ESR1, FABP2, FCGR1A, FCN1, FOXP3,
FUT2, GBP1, GM2A, HAMP, HBEGF, HMGB1, IFNG, IGF2, IKBKB, IL10, IL11, IL12A, IL17A, IL17F, IL1B, IL23R, IL4, IL4R, IL6, ITGAM, JUN, LTF, LY96, MASP2, MBL2,
MIF, MMP2, MMP3, MPO, MUC2, MYD88, NFKB1, NOD2, NR3C1, NRG4, OCLN, PIK3R1, PLA2G7, PROC, PROS1, PTK2, S100A12, S100A9, SERPINC1, SIGIRR, SLC10A2, SMAD7, TFF1, TFF2, TFF3,
TGFB1, TGFB2, TIMP1, TLR1, TLR2, TLR4, TNF, TP53, TRD, TRG, VEGFA, XBP1
